microRNA set: phosphate ion transmembrane transporter activity (GO:0015114)
Species: Mus musculus
Database: miEAA, GO Annotations indirect mature

microRNAs (13):
- mmu-miR-223-3p
- mmu-miR-24-3p
- mmu-miR-298-5p
- mmu-miR-30e-5p
- mmu-miR-340-5p
- mmu-miR-34b-5p
- mmu-miR-362-5p
- mmu-miR-425-5p
- mmu-miR-466d-5p
- mmu-miR-466i-5p
- mmu-miR-466k
- mmu-miR-466l-5p
- mmu-miR-758-3p
